Organism: Pseudomonas aeruginosa PAO1
Source: Gene Ontology annotations
Aspect: molecular function
Evidence codes: IEA electronic annotation

Genes annotated directly (1):
- catA: enables, IEA

GO term: catechol 1,2-dioxygenase activity
Catalysis of the reaction: catechol + O2 = cis,cis-muconate.
Identifier: GO:0018576
Parent terms: is a oxidoreductase activity, acting on single donors with incorporation of molecular oxygen, incorporation of two atoms of oxygen
